Organism: Homo sapiens
Source: Harmonizome dataset DISEASES Text-mining Gene-Disease Association Evidence Scores
Set type: disease
Association: gene-disease associations from automated text-mining of biomedical literature
Measurement: association by text-mining

Genes (41):
HEY1, NCOA2, NUP107, SOX9, CD99, CDX1, ENO2, SS18, EWSR1, NAB2, B3GAT1, NKX2-2, MYOG, SYP, SIK1, SSX1, LGR5, CD34, E2F3, SMARCB1, KRT7, AGO2, NR0B1, SPARC, COL2A1,
SCN2A, MYOD1, MIB1, STAT6, PTPRC, PDGFRB, EZH2, CYP1A2, MMP14, FASN, NGFR, MKI67, TGFBR2, F8, DHFR, IDH1

Gene list: mesenchymal chondrosarcoma
